Organism: Homo sapiens
Source: Harmonizome dataset Pathway Commons Protein-Protein Interactions
Set type: interacting protein
Association: protein-protein associations from low-throughput or high-throughput protein-protein interaction data
Measurement: association by data aggregation

Genes (2):
FCAR HNF4A

Gene list: OSCAR
osteoclast associated, immunoglobulin-like receptor. Osteoclasts are multinucleated cells that resorb bone and are essential for bone homeostasis. This gene encodes an osteoclast-associated receptor (OSCAR), which is a member of the leukocyte receptor complex protein family that plays critical roles in the regulation of both innate and adaptive immune responses. The encoded protein may play a role in oxidative stress-mediated atherogenesis as well as monocyte adhesion. Multiple alternatively spliced transcript variants encoding different isoforms have been found for this gene. [provided by RefSeq, Aug 2013] (NCBI Entrez Gene Database, 126014)
Link: http://www.ncbi.nlm.nih.gov/gene/126014
